Organism: Homo sapiens
Source: Human Phenotype Ontology gene annotations

Genes with this phenotype in their diseases (5):
- CLCC1 (chloride channel CLIC like 1): retinitis pigmentosa 32 (OMIM:609913)
- HLA-A (major histocompatibility complex, class I, A): Birdshot chorioretinopathy (ORPHA:179, very frequent)
- PMM2 (phosphomannomutase 2): PMM2-CDG (ORPHA:79318, occasional)
- SLC6A6 (solute carrier family 6 member 6): hypotaurinemic retinal degeneration and cardiomyopathy (OMIM:145350, 4/4)
- TRNT1 (tRNA nucleotidyl transferase 1): retinitis pigmentosa and erythrocytic microcytosis (OMIM:616959, 3/3)

Phenotype: Photoreceptor layer loss on macular OCT
Loss of the outer nuclear layer (photoreceptor layer) as assessed by ocular coherence tomography.
Identifier: HP:0030609
Parent terms: is a Abnormal retinal morphology on macular OCT
